meiotic strand invasion
Candidozyma auris, Gene Ontology annotations

The cell cycle process in which the nucleoprotein complex (composed of the broken single-strand DNA and the recombinase) searches and identifies a region of homology in intact duplex DNA. The broken single-strand DNA displaces the like strand and forms Watson-Crick base pairs with its complement, forming a duplex in which each strand is from one of the two recombining DNA molecules. This occurs during meiosis.

Identifier: GO:0000708
Parent terms: is a DNA strand invasion; is a meiosis I cell cycle process
Aspect: biological process
Evidence codes: IEA electronic annotation

Genes annotated directly (1):
- RAD51 (recombinase RAD51): acts upstream of or within, IEA
